Gene list: axin2
Species: Homo sapiens
Database: Harmonizome dataset GeneRIF Biological Term Annotations
Description: axin 2. The Axin-related protein, Axin2, presumably plays an important role in the regulation of the stability of beta-catenin in the Wnt signaling pathway, like its rodent homologs, mouse conductin/rat axil. In mouse, conductin organizes a multiprotein complex of APC (adenomatous polyposis of the colon), beta-catenin, glycogen synthase kinase 3-beta, and conductin, which leads to the degradation of beta-catenin. Apparently, the deregulation of beta-catenin is an important event in the genesis of a number of malignancies. The AXIN2 gene has been mapped to 17q23-q24, a region that shows frequent loss of heterozygosity in breast cancer, neuroblastoma, and other tumors. Mutations in this gene have been associated with colorectal cancer with defective mismatch repair. [provided by RefSeq, Jul 2008] (NCBI Entrez Gene Database, 8313)
Set type: biological term
Association: gene-biological term associations from literature-supported statements describing functions of genes
Measurement: association by literature curation

Genes (25):
CDX2, CDH1, SNAI1, WNT10A, IDO1, LEF1, MLH1, DKK4, AXIN2, MSX1, APC, MIR205, CTNNB1, MEN1, EDARADD, PAX9, MIR34A, SOX4, TCF7L2, BTRC, IGF1R, BRAF, MYC, AXIN1, TP53
